mmu-miR-719
Mus musculus, DIANA-TarBase v9

Targets supported by HITS-CLIP (4):
H3c6, Mlec, Alg11, Cdv3
